# Doramapimod

Organism: Homo sapiens
Source: DSigDB
Evidence: Therapeutic Target Database

Inhibitor (8):
BRAF, HSPB1, LCK, MAPK11, MAPK12, MAPK14, MAPK9, RAF1

Drug s (1):
- MAPK12 (mitogen-activated protein kinase 12)
